# phosphoglycerate dehydrogenase activity

Organism: Mus musculus
Source: Gene Ontology annotations
Aspect: molecular function
Evidence codes: IBA biological aspect of ancestor; IEA electronic annotation; IMP mutant phenotype; ISO sequence orthology; TAS traceable author statement

Catalysis of the reaction: 3-phosphoglycerate + NAD+ = 3-phosphohydroxypyruvate + NADH + H+.

Genes annotated directly (1):
- Phgdh (3-phosphoglycerate dehydrogenase): enables, TAS PMID:11567059; IMP PMID:30017355; IEA; IBA; 1 more

Identifier: GO:0004617
Parent terms: is a oxidoreductase activity, acting on the CH-OH group of donors, NAD or NADP as acceptor
